# double-stranded RNA adenosine deaminase activity

Organism: Caenorhabditis elegans
Source: Gene Ontology annotations
Aspect: molecular function
Evidence codes: IBA biological aspect of ancestor; IEA electronic annotation; IMP mutant phenotype

Catalysis of the reaction: adenosine + H2O = inosine + NH4+, in a double-stranded RNA molecule.

Genes annotated directly (2):
- adr-2 (Double-stranded RNA-specific adenosine deaminase adr-2): enables, IMP PMID:12426375; IEA; IBA
- D2005.1 (A to I editase domain-containing protein): enables, IBA

Shown not to apply (1):
- adr-1 (A-to-I RNA editing regulator adr-1): enables, IMP PMID:24508457

Identifier: GO:0003726
Parent terms: is a deaminase activity
